Organism: Mus musculus
Source: miEAA, miRPathDB GO Molecular function mature

microRNAs (2):
- mmu-miR-182-5p
- mmu-miR-25-3p

microRNA set: ubiquitin-protein transferase activity
